# nitrile hydratase activity

Organism: Arabidopsis thaliana
Source: Gene Ontology annotations
Aspect: molecular function
Evidence codes: IBA biological aspect of ancestor; IDA direct assay; IEA electronic annotation

Catalysis of the reaction: an aliphatic amide = a nitrile + H2O.

Genes annotated directly (4):
- NIT1 (nitrilase 1): enables, IBA; IEA
- NIT2 (nitrilase 2): enables, IBA; IEA
- NIT3 (nitrilase 3): enables, IBA; IEA
- NIT4 (nitrilase 4): enables, IDA PMID:11060302; IBA; IEA

Identifier: GO:0018822
Parent terms: is a hydro-lyase activity
Child terms with annotated genes: indole-3-acetonitrile nitrile hydratase activity (3)
